GO term: 1-phosphatidylinositol 4-kinase activator activity
Species: Candida albicans SC5314
Database: Gene Ontology annotations
Description: Binds to and increases the activity of 1-phosphatidylinositol 4-kinase.
Identifier: GO:0098744
Parent terms: is a kinase activator activity
Aspect: molecular function
Evidence codes: IEA electronic annotation

Genes annotated directly (1):
- CAALFM_C108680CA (frequenin): enables, IEA
